Organism: Danio rerio
Source: Gene Ontology annotations
Aspect: biological process
Evidence codes: IDA direct assay; IEA electronic annotation; IGI genetic interaction; IMP mutant phenotype; ISS sequence or structural similarity

Genes annotated directly (10):
- esrrd (estrogen-related receptor delta): acts upstream of or within, IDA PMID:15088146 | involved in, IEA
- mafk: acts upstream of or within, IGI with nfe2l2a PMID:15207702
- tbx5a: acts upstream of or within, IMP PMID:16501170
- esrra (estrogen related receptor alpha): acts upstream of or within, IDA PMID:15088146 | involved in, IEA
- vdra (vitamin D receptor a): acts upstream of or within, IDA PMID:17997857
- mef2cb (myocyte enhancer factor 2cb): acts upstream of or within, IDA PMID:24844180 | involved in, IEA
- mef2ca (myocyte enhancer factor 2ca): acts upstream of or within, IDA PMID:24844180 | involved in, IEA
- rfx3 (regulatory factor X, 3 (influences HLA class II expression)): involved in, ISS
- esrrga (estrogen related receptor gamma a): acts upstream of or within, IDA PMID:15088146 | involved in, IEA
- nr1i2 (nuclear receptor subfamily 1, group I, member 2): acts upstream of or within, IDA PMID:17997857 | involved in, IEA

Genes annotated directly: involved in, IEA (203):
taf4l irf1b irf2a erg pax1a spi2 runx1 nfya tbp polr2k nr2e3 polr3c polr2b etv5b zgc:77151 mybl1 ep300a fli1 arid3b si:ch73-181d5.4 polrmt mier2 arid1ab polr2g arid4a
polr3a pou2af3 nr2c2 ep300b mta3 ttf1.1 morf4l1 mybl2a polr3b hoxc9a rorcb etv5a myb nfat5b tceanc2 terf1 scai jarid2a snapc4 rbm15 esrrgb her4.3 esrrb ncor2 rfx7b
polr2i arid3a ttf1.2 nfyal rfx5 nfixa camta1b si:ch211-207i20.3 hnf4g ncor1 polr2ea creb1b nr2f6b ttf1.6 rfx1b pou2f1a elf1 kdm5c gtf2ird1 pax7b znf541 phf3 irf6 pou2af2a nfic
arid4b prox1a polr1a spdef runx3 rcor3 etv6 nfkbiz mef2ab irf4l runx1t1 kdm5a nfia rbm15b erfl1 elk1 irf2b taf4 cebp1 tcea2 cbfa2t3 pou2f2b her7 camta1a irf4b
si:ch73-59f11.3 ino80 nfixb spi1a pax3b pou2f2a nr4a3 irf4a hira nr1h3 ccnh lin9 si:ch1073-335m2.2 mta1 mideasa elk3 gpbp1l1 her4.5 hoxd9a cdc5l nr4a1 mef2b elk4 her8a pax1b
her8.2 mier3b kdm5ba arid5a rorc polr1f spen irf3 irf9 zgc:113176 arid1b nr1d2a pax5 si:zfos-128g4.1 rerea crema mier1b pax8 pparda elf3 gtf2e1 her2 ehf nr2f2 nr1d1
her4.4 polr1d terf2 her4.2 pou6f2 hoxa9b pax6b crebbpb polr2a fli1rs pax2b camta2 crebbpa runx2b nr1d4a esr2b esr2a irf7 zfpm2a arid2 ets1 pparaa srfa taf4b elf2b
mier3a rfx1a rereb hoxb9a cbfa2t2 zzz3 tcea3 pou2f1b kdm4aa kdm4ab pou2f3 irf5 hoxa9a arid1aa nr1h5 tbpl2 mef2aa nfil3 si:dkey-205h23.1 rfx7a erfl3 pax7a mta2 mideasb spi1b
hnf4a thrab si:dkey-19b23.10

Further genes annotated to more specific terms (90):
- taf1c (TATA-box binding protein associated factor, RNA polymerase I subunit C)
- med8 (mediator complex subunit 8)
- taf9 (TAF9 RNA polymerase II, TATA box binding protein (TBP)-associated factor)
- ddx11 (DEAD/H-box helicase 11)
- ints11 (integrator complex subunit 11)
- taf6l (TAF6-like RNA polymerase II, p300/CBP-associated factor (PCAF)-associated factor)
- snapc2 (small nuclear RNA activating complex, polypeptide 2)
- supt6h
- elob (elongin B)
- drap1 (DR1 associated protein 1)
- ssu72 (SSU72 homolog, RNA polymerase II CTD phosphatase)
- pho (phoenix)
- gtf2h5
- paf1 (PAF1 homolog, Paf1/RNA polymerase II complex component)
- tfb1m
- supt3h (SPT3 homolog, SAGA and STAGA complex component)
- wdr82 (WD repeat domain 82)
- gtf3c3
- supt4h1 (SPT4 homolog, DSIF elongation factor subunit)
- tbpl1 (TBP-like 1)
- rrn3
- zgc:171971 (zgc:171971)
- polr2d (RNA polymerase II subunit D)
- slc30a8 (solute carrier family 30 member 8)
- ints6l (integrator complex subunit 6 like)
- brf1b
- tefm
- bdp1
- polr1g (RNA polymerase I subunit G)
- ints15 (integrator complex subunit 15)
- gtf2f2a
- c5ar1 (complement C5a receptor 1)
- zgc:162472 (zgc:162472)
- aff4
- taf1b (TATA box binding protein (Tbp)-associated factor, RNA polymerase I, B)
- polr3gla (RNA polymerase III subunit GL a)
- nucleolin (nucleolin multifunctional protein)
- spty2d1 (SPT2 chromatin protein domain containing 1)
- gtf3c2
- polr2m (RNA polymerase II subunit M)
- ttf1.5
- gtf3c4
- taf1 (TAF1 RNA polymerase II, TATA box binding protein (TBP)-associated factor)
- gtf3c5
- sart3 (spliceosome associated factor 3, U4/U6 recycling protein)
- rbmx (RNA binding motif protein X-linked)
- ttf2
- foxd3 (forkhead box D3)
- taf8 (TAF8 RNA polymerase II, TATA box binding protein (TBP)-associated factor)
- ell2 (elongation factor for RNA polymerase II 2)
- eloal (elongin A, like)
- taf1a (TATA box binding protein (TBP)-associated factor, RNA polymerase I, A)
- rpap2 (RNA polymerase II associated protein 2)
- polr3g (polymerase (RNA) III (DNA directed) polypeptide G)
- ercc3 (ERCC excision repair 3, TFIIH core complex helicase subunit)
- ints10 (integrator complex subunit 10)
- pcid2 (PCI domain containing 2)
- ttf1.4
- crcp (CGRP receptor component)
- ice2 (interactor of little elongation complex ELL subunit 2)
- ubtf
- cdc73 (cell division cycle 73, Paf1/RNA polymerase II complex component, homolog (S. cerevisiae))
- ints2 (integrator complex subunit 2)
- apex1 (apurinic/apyrimidinic endodeoxyribonuclease 1)
- chd7 (chromodomain helicase DNA binding protein 7)
- cdk9 (cyclin dependent kinase 9)
- eny2
- gtf2h3
- polr3glb (RNA polymerase III subunit GL b)
- supt5h (SPT5 homolog, DSIF elongation factor subunit)
- lhx1a (LIM homeobox 1a)
- ints3 (integrator complex subunit 3)
- leo1 (LEO1 component of Paf1/RNA polymerase II complex)
- glyr1 (glyoxylate reductase 1 homolog (Arabidopsis))
- aff3
- phf2 (PHD finger protein 2)
- prdm4 (PR domain containing 4)
- rpap1 (RNA polymerase II associated protein 1)
- ints7 (integrator complex subunit 7)
- gtf2f1
- kdm2bb (lysine demethylase 2B b)
- brf2
- gtf3c1
- taf2 (TAF2 RNA polymerase II, TATA box binding protein (TBP)-associated factor)
- skic8 (SKI8 subunit of superkiller complex)
- ints4 (integrator complex subunit 4)
- si:ch73-61d6.3 (si:ch73-61d6.3)
- rprd1b (regulation of nuclear pre-mRNA domain containing 1B)
- ints12 (integrator complex subunit 12)
- cavin1a (caveolae associated protein 1a)

GO term: DNA-templated transcription
The synthesis of an RNA transcript from a DNA template.
Identifier: GO:0006351
Synonyms: DNA-dependent transcription; transcription, DNA-dependent; transcription, DNA-templated
Parent terms: is a RNA biosynthetic process; part of gene expression
Child terms with annotated genes: promoter clearance during DNA-templated transcription (3); DNA-templated transcription initiation (50); DNA-templated transcription termination (8); DNA-templated transcription elongation (28); transcription by RNA polymerase I (14); transcription by RNA polymerase II (72); transcription by RNA polymerase III (18); mitochondrial transcription (2); mRNA transcription (2); snRNA transcription (7); rRNA transcription (8); tRNA transcription (2)
